Organism: Homo sapiens
Source: Alliance of Genome Resources disease annotations
Evidence codes: IAGP association of genotype and phenotype

Associated genes (2):
- RNF43 (ring finger protein 43): implicated, IAGP PMID:32236609
- POLE (DNA polymerase epsilon, catalytic subunit): implicated, IAGP PMID:27612425; IAGP PMID:33125191; IAGP PMID:28404093

Disease: ascending colon cancer
Identifier: DOID:218
Synonyms: Ca ascending colon; malignant neoplasm of right colon; malignant tumor of ascending colon
Parent terms: is a colon cancer
